# response to hypoxia

Organism: Danio rerio
Source: Gene Ontology annotations
Aspect: biological process
Evidence codes: IBA biological aspect of ancestor; IDA direct assay; IEP expression pattern; IMP mutant phenotype; ISS sequence or structural similarity

Any process that results in a change in state or activity of a cell or an organism (in terms of movement, secretion, enzyme production, gene expression, etc.) as a result of a stimulus indicating lowered oxygen tension. Hypoxia, defined as a decline in O2 levels below normoxic levels of 20.8 - 20.95%, results in metabolic adaptation at both the cellular and organismal level.

Genes annotated directly (27):
- apln (apelin): acts upstream of or within, IDA PMID:18617693
- arnt2 (aryl hydrocarbon receptor nuclear translocator 2): involved in, IDA PMID:11072074
- atf6 (activating transcription factor 6): acts upstream of or within, IDA PMID:25814654
- btr01 (bloodthirsty-related gene family, member 1): acts upstream of or within, IMP PMID:25840431
- crtc3 (CREB regulated transcription coactivator 3): acts upstream of or within, IMP PMID:25840431
- ddit3 (DNA damage inducible transcript 3): acts upstream of or within, IDA PMID:25814654
- ddit4 (DNA damage inducible transcript 4): involved in, IBA
- eif2ak3 (eukaryotic translation initiation factor 2 alpha kinase 3): acts upstream of or within, IDA PMID:25814654
- ern1 (endoplasmic reticulum to nucleus signaling 1): acts upstream of or within, IDA PMID:25814654
- foxo4 (forkhead box O4): acts upstream of or within, IMP PMID:37240290
- hbba1 (hemoglobin, beta adult 1): acts upstream of or within, IDA PMID:16709914
- hif1al (hypoxia inducible factor 1 subunit alpha, like): acts upstream of or within, IDA PMID:24613356
- hmox1a (heme oxygenase 1a): acts upstream of or within, IDA PMID:14691204
- irs2a (insulin receptor substrate 2a): acts upstream of or within, IMP PMID:25840431; IEP PMID:26697342
- ldha (lactate dehydrogenase A4): acts upstream of or within, IDA PMID:16709914
- mb (myoglobin): acts upstream of or within, IDA PMID:16709914
- ncam2b (neural cell adhesion molecule 2b): acts upstream of or within, IMP PMID:25840431
- ndufa9a (NADH:ubiquinone oxidoreductase subunit A9a): acts upstream of or within, IDA PMID:15994372
- ngb (neuroglobin): acts upstream of or within, IDA PMID:16709914 | involved in, IBA
- npc1 (Niemann-Pick disease, type C1): acts upstream of or within, IDA PMID:15994372
- plekhn1 (pleckstrin homology domain containing N1): involved in, IBA
- psen1 (presenilin 1): acts upstream of or within, IDA PMID:25814654; IMP PMID:27031468
- sirt7 (sirtuin 7): acts upstream of or within, IMP PMID:37481210
- smyd3 (SET and MYND domain containing 3): acts upstream of or within, IMP PMID:36273580
- tet1 (tet methylcytosine dioxygenase 1): acts upstream of or within, IMP PMID:29036334
- vegfaa (vascular endothelial growth factor Aa): involved in, IBA
- xgb (x globin): acts upstream of or within, IDA PMID:16709914

Genes annotated directly: involved in, ISS (5):
loxl2a, alas2, fundc1, loxl2b, alkbh5

Further genes annotated to more specific terms (10):
egln1a epas1a tp53 irs1 sirt2 hif1al2 egln1b cpeb1b fam162a egln3

Identifier: GO:0001666
Synonyms: response to hypoxic stress; response to lowered oxygen tension
Parent terms: is a response to stress; is a response to decreased oxygen levels
Child terms with annotated genes: cellular response to hypoxia (11)
